# ARAF (A-Raf proto-oncogene, serine/threonine kinase)

Organism: Homo sapiens
Source: KEA3, BioGRID 2021 library
Content: binding partners from BioGRID

Interacting proteins (310):
ACTA2, ACTB, AGTRAP, AHSG, AIFM1, AKAP8, AKT1, ALYREF, ANKRD55, ANXA1, ARAF, ASS1, ATG16L1, ATP5F1B, ATP5MK, BAD, BAG2, BECN1, BRAF, BRD1, C1orf35, CAD, CALML5, CALU, CBY1,
CCDC22, CCND2, CCT2, CCT3, CCT4, CCT6A, CCT7, CCT8, CDC37, CDK1, CDK4, CDK6, CDK9, CDKN2B, CHCHD4, CHD6, COPA, COPS3, CPS1, CRBN, CSNK2B, CTDP1, CTNNA1, DCD, DDX17,
DDX5, DHX9, DIDO1, DNAJA1, DNAJA2, DNAJB6, DPM1, DSG1, DSP, DUSP7, DYNC1I2, DYNLL1, E2F6, EEF1A1, EEF1E1, EEF1G, EEF2, EFEMP1, EGLN3, ELAVL1, ELOB, ELOC, EMD, ENG, ENO1,
EPHA2, EPRS1, ESR1, EWSR1, FAF2, FBL, FBXO6, FECH, FGFR4, FKBP4, FKBP5, FKBP8, FUS, GEMIN4, GEMIN6, GLIS2, GLUD1, GNA12, GNAS, H1-2, H2AC12, H2BC12, H4C1, HACD3, HAX1,
HERC2, HIPK4, HMGN2, HNRNPA0, HNRNPA1, HNRNPD, HNRNPF, HNRNPH3, HNRNPU, HRAS, HRNR, HSP90AA1, HSP90AB1, HSP90AB3P, HSP90B1, HSPA1A, HSPA5, HSPA6, HSPA8, HSPA9, HSPB1, HSPD1, HTATSF1, IGF2BP1, IGF2BP2,
ILF2, ILF3, IPO7, IPO8, IPO9, IRAK1, IRAK2, IRF7, IRS4, ITCH, JAK3, JUP, KIFBP, KLHL12, KPNB1, KRAS, KRT1, KRT10, KRT16, KRT2, KRT5, KRT9, LARS1, LATS2, LGALS3BP,
LRRC59, MAD2L1, MAIP1, MAP2K1, MAP2K2, MAP2K3, MAP2K5, MARS1, MLH1, MMS19, MRM3, MTNR1B, MYC, MYO18A, NANOG, NDUFS3, NEK1, NELFCD, NF2, NME1, NME2, NPM1, NRAS, NTPCR, NUCLEOLIN,
P3H1, P4HA2, P4HB, PABPC1, PABPC4, PARP1, PBK, PDLIM5, PFKP, PGRMC1, PHGDH, PIK3CA, PIK3R1, PINK1, PKM, PKP1, PLEKHA4, PPP2R1A, PPP6C, PRDX1, PRKAR1A, PRKDC, PRPF6, PSMC2, PSMD3,
PSMD6, PTGES3, QPCT, RAB3IP, RABGGTB, RACK1, RAF1, RAN, RASSF1, RBBP7, RBM14, RBM25, RCN1, RCN2, RIPK4, RNF2, RPL10, RPL10A, RPL11, RPL12, RPL13, RPL17, RPL21, RPL22, RPL23,
RPL23A, RPL24, RPL28, RPL29, RPL34, RPL37, RPL39, RPL5, RPL6, RPL7, RPLP0, RPN2, RPS11, RPS13, RPS14, RPS15A, RPS18, RPS19, RPS25, RPS27A, RPS27L, RPS3A, RPS4X, RPS6, RPS6KA1,
RPS7, RPS8, RPS9, RRAS, RRAS2, RUVBL1, SDF4, SF3A2, SFN, SLC25A1, SLC25A13, SLC25A22, SLC25A5, SLC25A6, SOCS6, SSR1, STK11, STUB1, TAF15, TCOF1, TCP1, TECR, TEKT4P2, TES, TESK1,
TGM3, TIMM44, TIMM50, TIRAP, TOP1, TP53, TRAFD1, TRIM21, TRIM28, TRIM66, TRIP6, TSC1, TUBA1A, TUBA4A, TUBB, TUBB4B, TUBB6, TUFM, U2AF1, UBA52, UBB, UBC, UBXN6, WNK1, XPO1,
XPOT, XRCC5, YBX1, YBX3, YWHAB, YWHAE, YWHAG, YWHAH, YWHAQ, YWHAZ
